D-ribose catabolic process
Canis lupus familiaris, Gene Ontology annotations

The chemical reactions and pathways resulting in the breakdown of D-ribose (ribo-pentose).

Identifier: GO:0019303
Synonyms: D-ribose breakdown; D-ribose catabolism; D-ribose degradation
Parent terms: is a D-ribose metabolic process; is a pentose catabolic process
Aspect: biological process
Evidence codes: IEA electronic annotation

Genes annotated directly (1):
- RBKS (ribokinase): involved in, IEA
